Organism: Homo sapiens
Source: DGIdb

Targets (7):
- FH (fumarate hydratase): NCI
- GGT1 (gamma-glutamyltransferase 1): NCI
- GNRH1 (gonadotropin releasing hormone 1): NCI
- GSTP1 (glutathione S-transferase pi 1): NCI
- IFNA1 (interferon alpha 1): NCI
- NTRK2 (neurotrophic receptor tyrosine kinase 2): NCI
- TSHB (thyroid stimulating hormone subunit beta): NCI

Compound: DIETHYLDITHIOCARBAMATE
